Organism: Gallus gallus
Source: Gene Ontology annotations
Aspect: molecular function
Evidence codes: IEA electronic annotation

Genes annotated directly (3):
- NUBP1 (nucleotide binding protein 1): enables, IEA
- NUBP2 (nucleotide binding protein 2): enables, IEA
- NUBPL (nucleotide binding protein like): enables, IEA

GO term: ATP-dependent FeS chaperone activity
Binding to and delivering metal ions to a target protein, driven by ATP hydrolysis.
Identifier: GO:0140663
Synonyms: ATP-dependent FeS carrier activity
Parent terms: is a metallochaperone activity; is a ATP-dependent activity
